mitochondrial ribosome binding
Bos taurus, Gene Ontology annotations

Binding to a mitochondrial ribosome.

Identifier: GO:0097177
Parent terms: is a ribosome binding
Child terms with annotated genes: mitochondrial large ribosomal subunit binding (3)
Aspect: molecular function
Evidence codes: IBA biological aspect of ancestor; IEA electronic annotation; ISS sequence or structural similarity

Genes annotated directly (7):
- C1QBP (complement C1q binding protein): enables, ISS
- TACO1 (translational activator of cytochrome c oxidase I): enables, IEA
- TMEM223 (transmembrane protein 223): enables, ISS; IEA
- GUF1 (GTP binding elongation factor GUF1): enables, IBA
- OXA1L (OXA1L mitochondrial inner membrane protein): enables, ISS
- METTL17 (methyltransferase like 17): enables, IEA
- UQCC5 (ubiquinol-cytochrome c reductase complex assembly factor 5): enables, IEA

Further genes annotated to more specific terms (3):
MALSU1, MPV17L2, NDUFAB1
